Hepatitis C virus isolate HC-J8: curated Gene Ontology annotations
Source: UniProt-GOA
Evidence codes: ISS sequence or structural similarity

host cell cytoplasm (cellular component, GO:0030430)
- P26661 (Genome polyprotein): located in, ISS

host cell endoplasmic reticulum membrane (cellular component, GO:0044167)
- P26661: located in, ISS

host cell lipid droplet (cellular component, GO:0044186)
- P26661: located in, ISS

host cell mitochondrial membrane (cellular component, GO:0044191)
- P26661: located in, ISS

host cell mitochondrion (cellular component, GO:0033650)
- P26661: located in, ISS

host cell nucleus (cellular component, GO:0042025)
- P26661: located in, ISS

host cell plasma membrane (cellular component, GO:0020002)
- P26661: located in, ISS

ATP hydrolysis activity (molecular function, GO:0016887)
- P26661: enables, ISS

ribonucleoside triphosphate phosphatase activity (molecular function, GO:0017111)
- P26661: enables, ISS
